# ZNF572 (zinc finger protein 572)

Organism: Homo sapiens
Source: ChEA3 tissue library, endocrine glands
Content: genes co-expressed with the factor in samples of this tissue

Co-expressed genes (300):
LGALS12, ANKDD1B, APOBEC3H, C9orf43, NT5C3AP1, GSTM5, SH2D2A, C11orf21, KCNQ4, SLC2A9, CRYZ, BFSP1, EGF, SPIN2B, GLRA4, CD1D, DNAAF3, SLC29A3, ZFP69, BANK1, AIMP1, TRIP4, NAT8, RSU1P1, SELP,
P2RX1, PAPSS1, PRUNE1P1, FAR2, TBXAS1, GDAP1, GYS2, TPM3P4, RP11-747H12.5, UBE2F, DYNLT5, RUFY1, PMF1-BGLAP, SLFN14, NT5C3A, RAP1BP1, LY6G6F, TREML1, GP9, GP1BA, PF4, CLEC1B, OR14L1, RP11-690C23.3, RP11-122L4.2,
NAT8B, PPBP, CRYGD, ACTP1, RGS18, LINC02694, RP11-208C17.4, RAP1BP3, RP4-620F22.3, BIN2P1, MYL12BP3, CTD-2244C20.1, CATSPER3, BPIFB3, SPDYE4, SPX, FXYD6P1, CRYGEP, RP11-58H15.3, RP11-707G14.8, ZMYND12, SLC35D3, TRAV8-5, BIN2, LYPLAL1,
TRGV6, RP11-249L21.4, PF4V1, PLEK, CANX, CRYGFP, CGB3, RP11-589F5.4, CTD-2027I19.2, RPL7P4, RP11-142C4.5, CMTM5, MPIG6B, LEFTY1, TREML4, CTD-2345M20.2, PDLIM1P1, BRIX1P1, SNRPGP3, RP5-1055C14.6, PTCRA, NSMCE4A, PPBPP2, GLYATL1P1, RP11-344P13.3,
LYPLA1P3, RP11-151G12.2, TNNT1, GP1BB, RPL35AP15, FERMT3, UBE2V1P1, RP11-347C12.8, CFAP61, RP11-467M13.2, RP11-680G24.1, RP11-1074O12.1, SLC22A16, CTC-260E6.2, MYL2, ACTBP12, PSMA6P2, CLIC4P3, TUBAL3, TRBV8-2, CYP3A7-CYP3A51P, RP11-690C23.5, SUCLA2P1, PROK2, AC004837.3,
SH2D4B, GSTM2P1, HS3ST6, RP11-296A16.1, ZHX1-C8orf76, CTD-2026G22.1, SLN, MMP27, DBX2, RP3-369A17.6, ANKRD26P1, THPO, LY6G6D, TNNT3, RAP1B, RP11-478H16.1, AC097523.3, RP11-320A16.1, RP11-139G7.1, RAB33A, BIN2P2, RP11-632K21.3, HMGN1P37, WDR38, RP5-874C20.8,
NCR3, CTD-2583A14.10, TRBV7-4, AC002310.11, NHP2P2, VDAC3, SPATA9, DAMA-236L13.19, RP11-169K16.8, RGS6, CD40LG, AKR1C7P, TRDN, FAM86GP, SLC25A3P2, RP11-452J6.2, RP11-402P6.15, SBK3, PSMB7P1, RPL6P21, RP11-435I10.3, ITGA2B, YBX3, AC138645.1, RAP1BP2,
CTD-2158P22.4, HNRNPDL, INMT-MINDY4, SPMIP6, KHK, VDAC1P5, RPL30P15, ARPC4-TTLL3, SCFD2, RPL12P6, DDX6P2, PSTPIP2, TSKS, MPL, TRIM40, TNNI2, LARP4P, DYNC1I1, PROS2P, RP11-561N12.1, RP1-97D16.1, RP11-115D7.3, NPAS1, KIF2A, ALDH3A1,
EIF3KP3, CYP2F2P, MYH15, AMPD1, VPS35P1, TRBV7-3, PROC, RANP7, C1orf87, ART5, FLNC, RP3-452M16.1, TSPAN32, EFHC2, RP5-1132H15.2, BTK, RP11-578F21.9, FMR1NB, MAT2B, ATP5PBP4, ATP5PFP1, SLC5A11, ALOX12, PGBDF, ZFP91-CNTF,
RP11-97C18.1, XPNPEP2, TTLL10, CRHR2, CUTC, PHOSPHO2, TUBB1, RP11-133L14.2, LRRFIP2, PARD6A, PSMC1P12, CTSG, SEPHS2P1, CCNHP1, SPDYC, ATP5PBP2, RP11-536C10.13, XRCC6P5, RASL10A, AC015849.14, IFITM9P, DHRS7C, RAD21L1, RP4-560B9.4, RPSAP42,
SLC37A1, SCFD1, PRUNE1, OPN4, ACTN2, THRAP3P1, TM6SF1, RP5-961K14.1, CES1P1, ASGR2, STYK1, CNTNAP3P5, SEL1L2, ASIP, BX255923.2, AC006033.22, TNF, UNC45B, RP13-258O15.1, GCK, CDC42P2, FHL3, SAXO6, HNRNPA1P28, MTMR14,
ADH5P2, RSPO2, NACAP7, THRAP3, GOLGA8K, RAMP1, RP1-95L4.4, RP11-368M16.6, LRIT3, TMEM59, USP39, ST13P6, MFNG, AURKC, CCNG1P1, ARHGEF33, RSU1, VRK1, ABHD17AP5, HTR2A, LIMS1, PGAM1P12, IL6STP1, FUBP3, ZKSCAN8P1
